Organism: Mus musculus
Source: MSigDB 2026.2.Mm, GO cellular component

Members (1012):
Aurkaip1 Atg101 Socs2 Med30 Cdk6 Trim21 Mlst8 Max Gpr37 Xrcc5 Dad1 Gtf2h5 Rcor1 Polr2a Mettl6 Cbx8 Polr2c Epc1 Chm Acacb Os9 Fem1al Rbbp5 Mettl1 Cdkn1b
Kbtbd8 Tex24 Cdk2 Pramel20 Ube2s Fbxo22 Kras Skp2 Brd1 Cab39 Med18 C9orf72 Pik3r6 Pfkp Acvr1c Krtcap2 Pold4 Atxn7l3 Bmi1 Rangap1 Dld Klhl22 Asb2 Cacybp Pramel32
Piga Nfs1 Med7 Amn1 Ddb1 Stk11 Ins2 Keap1 Crcp Klhl13 Brcc3dc Prps1l3 Kat7 Pola2 Tgfb1 Pramel21 Asb4 Kctd2 Taf5 Fbxo45 Rnf168 Trmt11 Sptlc1 Sf3b3 Stt3b
Katna1 Ccna1 Pik3ca Polr3e Nus1 Dda1 Zbtb7a Fbxl15 Cdk18 Pramel26 Chd8 Tdpoz4 Ncoa6 Kcmf1 Brcc3 Pomt2 Pcgf6 Rb1cc1 Klhdc1 Dbf4 Kbtbd2 Atf2 N6amt1 Klhdc10 Pole2
Tab1 Kmt2a Ambra1 Klhl35 Dcaf11 Asb18 Taf12 Cand1 Socs7 Klhl15 Taf10 Dph2 Papss1 Taf1 Prmt1 Kctd17 Amt Snrpg Taf4 Taf9b Klhl18 Anapc2 Hmga1 Pias4 Polg
Gid4 Men1 Asb9 Jade2 Ercc8 Cdk13 Fbxo27 Cul4b Dlat Tnfaip1 Prdm4 Pramel15 Abtb1 Cdk9 Klhl1 Anapc1 Pik3cd Paxip1 Elobl Sel1l Taf11 Samd11 Trmt10c Klhl8 Rev3l
Epop Sirt1 Mat2a Taf7l Cdc27 Polr3a Fem1c Insr Tprkb Rptor Tab2 Rnf14 Wdr82 Lrrc58 Has2 Pcgf2 Arih1 Clns1a Rmnd5b Ikbkb Pcmtd1 Tex10 Med1 Cdk5r1 Maea
Cdk19 Rchy1 Dcaf6 Polrmt Igf1r Cdc26 Pdha2 Ruvbl2 Zswim6 Det1 Chuk Cdc16 Gtf2f2 Cbx7 Fbxl3 Zswim8 Erh Actl6a Mga Dcaf13 Cdk15 Zfp335 Gmppb Supt20 Znfx1
Phc3 Klhdc3 Trrap Pcgf5 Rbck1 Cbx4 Rbbp4 Rnf7 Med11 Klhl3 Polr2g Mgrn1 Map3k5 Cdk5r2 Rtf1 Sptlc2 Klhl2 Atg16l2 Brpf1 Zc3h13 Topors Ccno Rbm15b Pramel28 Pramel1
Polr2h Cdc73 Kbtbd3 Pola1 Cdk5 Prkab1 Wdr4 Uvrag Prkaa1 Gtf2a2 Syvn1 Pramel25 Pramel42 Klhl26 Polr2k Dmac2 Kdm6b Zyg11a Las1l Ceacam2 Lrrc75a Med24 Taf3 Tada3 Chaer1
Lrrc41 Prpsap2 Fbxw4 Med13 Tab3 Amhr2 Mettl4 Prkar1a Kmt2b Dcaf8l Hsd17b12 Naa20 Tbpl1 Eid3 Irs1 Rnmt Ino80c Fbxl12 Cdc7 Rbbp7 E2f6 Pramel47 Yeats2 Polg2 Sf3b5
Ccni Ube2b Kctd10 Spsb4 Fbxo32 Rnf19b Pycard Prkdc Ccnl1 Pfkfb1 Glmn Klhdc2 Pef1 Gldc Polr2b Map3k7 Sptssb Cul3 Has1 Pdss2 Cul1 Kdm1a Alg14 Pdss1 Coprs
Pik3r4 Ufl1 Dcaf10 Mnat1 Ankrd9 Ezh2 Rmnd5a Ivns1abp Kat2b Prkaa2 Dph1 Cks1b Cdk1 Cbx6 Gnptab Wdfy3 Pramel5 Cblc Ccnjl Rabggtb Mettl5 Phc1 Trim40 Nsmce2 Morf4l2
Nsmce3 Cdk17 Fnta Fbxo15 Spsb2 Tgfb3 Klhl10 Skp1 Polr1g Vac14 Asb12 Rbm15 Ep400 Spsb3 Dcaf1 Anapc16 Fbxo11 Fbxo25 Anapc15 Polr3gl Bud23 Fbxo46 Ccnd1 Pkm Nedd4
Ercc3 Fbxl9 Rbx1 Ormdl1 Trim63 Cdk12 Ccnd2 Dcaf5 Asb14 Kbtbd6 Naa35 Zzz3 Fbxl6 Usp7 Brca2 Ube4a Sars1 Fbxl4 Myzap Ugt3a2 Depdc5 Trex1 Atg3 Ormdl3 Fbxl13
Ube2v2 Cdk5rap3 Gon7 Ccnb3 Tada2b Ccin Lage3 Dpy30 Gtf2b Pikfyve Fbxo48 Gnptg Thumpd3 Golga7 Sepsecs Klhl24 Meaf6 Pramel31 Dcaf17 Mocs2 Pnkp Rpn2 Pcgf1 Kdm6a Mtf2
Brpf3 Ogt Pex12 Morf4l1 Pigq Pik3c3 Jade1 Prkag1 Klhl4 Ube3d Otulin Tmem183a Ccng1 Fbxo3 Rnf40 Terc Pdcd6 Hsd17b10 Rnf144b Hcfc1 Pfkl Rnf144a Dcaf12l1 Mkln1 Prim2
Ccnb2 Med6 Elob Naa15 Tdpoz5 Pard6a Dhdds Mrps36 Kat6a Dcaf8 Mlec Ogdh Pole Atg14 Ccnt2 Erlec1 Trim37 Prpf31 Trmt61a Riok1 Actl6b Aebp2 Gtf2a1 Klhl42 Gtf2f1
Pigm Fbxo17 Pigt Sptssa Dcaf15 Pold1 Csnk2a2 Acvr1b Snrpd1 Phkg2 Prmt5 Dpm1 Skic8 Ubr2 Armc8 Klhl28 Ezh1 Acvr2a Rad18 Crbn Cdc23 Pklr Polr1h Polr3g Dtl
Cbx5 Phkg1 Eed Dydc2 Ost4 9630013A20Rik Wdr77 Polr3k Pggt1b Pdk2 Dcaf7 Cul2 Smc6 Fbxl2 Prkar1b Akap14 Iscu Tcea1 Setd1b Ugt3a1 Ranbp9 Ccnf Cul7 Csnk2a1 Prps1
Ing4 Dcaf12 Ercc2 Gtf2h4 Armc5 Fbxw8 Bckdk Phka2 Leo1 Arih2 Ring1 Eloc Hadha Atxn7 Mcrs1 Pramel16 Tada2a Amh Ing3 Pex2 Pramel7 Smurf2 Phf20 Med31 Ddb2
Klhl29 Pramel35 Bard1 Polr2d Pigs Fbxw5 Cdk11b Virma Dpm2 Ranbp2 Med10 Bod1l Klhl36 Naa50 Sesn2 Pik3r5 Fbxo44 Sptlc3 Ins1 Naa30 Pramel13 Kat5 Pramel33 Becn2 Oog2
Pramel38 Sgf29 Traf2 Cdkn1a Pparg Pfkfb3 Fbxl16 Rnf20 Tdpoz1 Gm20517 Pramel53 Senp3 Zyg11b Pramel14 Osgep Naa38 Ccne1 Kat14 Taf4b Pramel11 Thg1l Dyrk2 Ccnq Polr3d Pard3
Polr2f Fbxl21 Rnf217 Ube2n Klhl12 Rbfa Commd1 Prkag2 Cul5 Klhl25 Prkar2b Bcor Prkag3 Rb1 Spop Hdac6 Tbp Med23 Zswim5 Asb7 Pomt1 Rictor Fbxl19 Bckdha Rnf123
Med8 Actg1 Pramel19 Pramel46 Rpn1 Prps2 Elovl6 Fbxl20 Kansl3 Becn1 Nsd1 Klhl6 Mat1a Gid8 Phkb Dpm3 Golga7b Vhl Med27 Fbxl8 Ostc Rnf2 Amfr Acvr2b Ruvbl1
Pigh Pfkm Msl1 Tdpoz2 Brd8dc Polr1d Csnk2b Mto1 Enc1 Atg5 Mib2 Trpc4ap Tuft1 Siah1a Mat2b Smg8 Pex10 Eny2 Prkci Mrgbp Cdk8 Taf7l2 Kansl1 Thumpd2 Jarid2
Hcfc2 Cbll1 Actb Klhl38 Polr2j Ctr9 Gm42742 Gnmt Mapkap1 Klhl9 Msl3 Brap Bckdhb Dna2 Vps72 Fbxl7 Klhl7 Ranbp10 Ndufab1 Gtf2e1 Raf1 Polr2e Polr3f Smg9 Ddost
Polr1a Pigc Klhl11 Polr1c Prkab2 Naa10 Pramel51 Kat8 Oog1 Fbxo24 Rpap1 Nccrp1 Nsmce4a Ccna2 Ccnk Pigu Cdc20 Rnf19a Neurl2 Snrpe Fbxo2 Erc1 Prkaca Ccny Smcr8
Ccnc Wtap Rab40b Fbh1 Kansl2 Ash2l Prkn Ube2v1 Fntb Prkx Prim1 Cxxc1 Insrr Dcaf4 Fbxl22 Klhl17 Dhtkd1 Polr1e Atg12 Bacc1 Snrpd2 Ubac1 Rnf11 Fbxo42 Uty
Ccnb1 Pcna Taf13 Oog3 Suz12 Rad51 Ctag2l2 Stradb Gtf2e2 Ube2e1 Mettl15 Fbxw7 Mad2l2 Asb17 Tifa Fbxo39 Ing5 Smg1 Gtpbp3 Alg13 Bod1 Anapc4 Ikbkg Pold2 Acvr1
Ube4b Ccnj Actbl2 Cks2 Taf6l Pramel40 Naa16 Zer1 Fbxo8 Stub1 Dcun1d1 Lrr1 Nscme3l Pramel45 Klhl21 Kdm2b Med17 Cdk7 Tada1 Gpaa1 Polr2l Ube2i Pramel23 Fbxo7 Dr1
Setd1a Gcsh Pigk Taf9 Btrc Snw1 Supt7l Polr1b Ube2j2 Vcp Ccne2 Acly Gtf2a1l Tgfbr1 Itch Chml Cdc20b Taf8 Spsb1 Brca1 Ankib1 Pole3 Nek10 Pramel24 Pfkfb2
Ccnd3 Pramel30 Asb1 Magt1 Taf2 Prkar2a Megf8 Spopfm3 Psmc5 Klhl41 Atg13 Klhl32 Gtf2h3 Abhd11 Hadhb Phc2 Atg16l1 Polr3c Babam2 Polr3b Zdhhc9 Naa25 Pik3r3 Gtf2h2 Fbxo9
Usp47 Crebbp Pelp1 Msl2 Kansl1l Ubr4 Gmppa Fem1b Gan Kat2a Snrpf Ctu1 Phka1 Mtor Ramacl Epc2 Ube2a Traf7 Xrcc6 Dmap1 Rabggta Pigyl Ypel5 Cul9 Jade3
Pik3r2 Strada Phf1 Cdk16 Dydc1 Polr2m Abat Tdpoz3 Dnmt3l Rnf8 Prkacb Taf7 Dapk1 Acte1 Bccip Ext1 Cdk4 Cop1 Nrbf2 Tdpoz8 Ccnl2 Alkbh8 Snrpb Dcaf12l2 Lyrm4
Naa12 Usp22 Polr2i Pold3 Trmt6 Kbtbd13 Kctd13 Mbip Tbc1d5 Mbtd1 Fam8a1 Mettl14 Stt3a Anapc5 Anapc7 Hdac9 Plaa Ulk1 Traf6 Phf20l1 Pigp Pik3cg Lztr1 Qtrt1 Rhobtb2
Ext2 Kmt2d Fbxo4 Rab40c Cul4a Kat6b Anapc13 Klhl30 Cdkn2d Paf1 Fbxl14 Med21 Spopfm2 Anapc11 Pramel29 Supt3 Brd8 Ipp Brd4 Fig4 Pramel44 Phf19 Pramel43 Nsmce1 Ccnt1
Rnf31 Pdhb Pdhx Qtrt2 Asb16 Dlst Fbxo31 Dbt Trp53rkb Fbxo6 Trmt112 Ccng2 Taf6 Pigv Pramel22 Pyurf Med12 Pik3cb Gtf2h1 Snrpd3 Pik3r1 Kbtbd7 Ilvbl Fxn Ormdl2
Fzr1 Gm6993 Pcgf3 Cdk14 Pdha1 Appbp2 Pole4 Zswim4 Cdk10 Ube2c Polr1f Pigx Fbxl17 Smc5 Has3 Klhl20 Tmem258 Mettl3 Ctag2l1 Kmt2c Cbx2 Anapc10 Yeats4 Taf5l Spopl
Kbtbd12 Pramel18 Pramel12 Tert Wdtc1 Wdr5 Asb11 Ubr3 Polr3h Hdac2 Fbxl5 Sharpin Klhl40 Fbxw11 Rnf7l Ubr1 Naa11 Ddrgk1 Pdk1 Ccnh Ube2j1 Cnppd1 Prdm8 Klhl23 Ramac
Tgfbr2 Tusc3 Kctd5 Herpud1 Prpsap1 Pramel41 Msl3l2 Fem1a Trim27 Samd7 Ep300 Wdr26

Gene list: GOCC_TRANSFERASE_COMPLEX
transferase complex
Exact source: GO:1990234
